Disease: collagen disease
Species: Homo sapiens
Database: Alliance of Genome Resources disease annotations
Description: A connective tissue disease that characterized by connective tissue disease that has material basis in inheritable defects in collagen.
Identifier: DOID:854
Synonyms: collagen diseases; collagen disorder
Parent terms: is a connective tissue disease
Child terms with annotated genes: Kniest dysplasia (1); Alport syndrome (7); osteogenesis imperfecta (29); Ehlers-Danlos syndrome (27); mixed connective tissue disease (8); scleroderma (100); epidermolysis bullosa dystrophica (4); polymyalgia rheumatica (5); Keloid (1)
Evidence codes: IAGP association of genotype and phenotype; IEA electronic annotation; IEP expression pattern

Associated genes (16):
- COL4A1 (collagen type IV alpha 1 chain): implicated via orthology, IEA based on Col4a1 (Dme)
- COL4A2 (collagen type IV alpha 2 chain): implicated via orthology, IEA based on Col4a1 (Dme)
- COL4A4 (collagen type IV alpha 4 chain): implicated via orthology, IEA based on Col4a1 (Dme)
- COL4A6 (collagen type IV alpha 6 chain): implicated via orthology, IEA based on Col4a1 (Dme)
- DNM1 (dynamin 1): implicated via orthology, IEA based on shi (Dme)
- DNM2 (dynamin 2): implicated via orthology, IEA based on shi (Dme)
- DNM3 (dynamin 3): implicated via orthology, IEA based on shi (Dme)
- LEMD3 (LEM domain containing 3): implicated, IAGP PMID:17223882
- NFKBIA (NFKB inhibitor alpha): implicated via orthology, IEA based on cact (Dme)
- NFKBIB (NFKB inhibitor beta): implicated via orthology, IEA based on cact (Dme)
- SERPINF1 (serpin family F member 1): marker, IEP PMID:20128793
- TLR1 (toll like receptor 1): implicated via orthology, IEA based on Tl (Dme)
- TLR10 (toll like receptor 10): implicated via orthology, IEA based on Tl (Dme)
- TLR2 (toll like receptor 2): implicated via orthology, IEA based on Tl (Dme)
- TLR4 (toll like receptor 4): implicated via orthology, IEA based on Tl (Dme)
- TLR6 (toll like receptor 6): implicated via orthology, IEA based on Tl (Dme)

Further genes annotated to more specific terms (166):
ACE, ADAMTS13, ADAMTS2, ADIPOQ, AEBP1, AGER, AGT, ANO5, ANXA5, ARPC2, ATP7A, ATP7B, B3GALT6, B4GALT7, BANK1, BDNF, BMP1, C1R, C1S, C3, CAV1, CCDC134, CCL2, CCL20, CCL3,
CCL4, CCR6, CD86, CENPC, CFB, CHI3L1, CHST14, CLU, COL1A1, COL1A2, COL2A1, COL3A1, COL4A3, COL4A5, COL5A1, COL5A2, COL7A1, CP, CREB3L1, CRP, CRTAP, CSF1, CTSS, CX3CL1, CX3CR1,
CXCL10, CXCL16, CXCL5, CXCL9, CXCR3, CXCR6, DCN, DSE, EDN1, ELN, ESR1, F11R, F2, FAS, FBN1, FCGR2A, FKBP10, FKBP14, FLI1, FLNA, FLT4, FOSL2, GPX3, GRIP1, GSTM1,
HFE, HGF, HLA-A, HLA-DQA1, HLA-DRB1, HMGB1, HNRNPL, ICAM1, IFITM5, IFNG, IGFBP3, IL10, IL13, IL17A, IL17F, IL1B, IL1R1, IL2, IL23R, IL25, IL27, IL27RA, IL4, IL6, IRAK1,
JAK2, JAM3, KDELR2, KDR, LOX, LRP5, LTA, LUM, MBL2, MBTPS2, MESD, MMP1, MMP3, MMP9, MPV17, MUC1, MYH9, NAT2, NGF, NOTCH4, P3H1, P4HB, PDGFRB, PECAM1, PF4,
PGF, PHLDB1, PLOD1, PLOD2, PPIB, PRDM5, PTGS2, PTPN22, RBP4, SEC24D, SELENOP, SERPINE1, SERPINF2, SERPINH1, SLC11A1, SLC39A13, SMAD4, SMPD3, SNRNP70, SNRPB, SNRPC, SP7, SPARC, STAT4, SUCO,
TAP1, TAP2, TENT5A, TGFB1, TGFBR1, THBS2, TMEM38B, TNF, TNXB, TOP2A, TSLP, VEGFA, VWF, WNT1, WRN, ZNF469
